Gene list: Nephritis
Species: Homo sapiens
Database: Harmonizome dataset DISEASES Text-mining Gene-Disease Association Evidence Scores 2025
Set type: disease
Association: gene-disease associations from automated text-mining of biomedical literature
Measurement: association by text-mining

Genes (2021):
PLA2R1, ALB, PRTN3, NPHS1, NPHS2, C3, MPO, THSD7A, APOL1, CD4, REN, ACE, TNFSF13B, IL6, TNF, TGFB1, IFNG, IL1B, SYNPO, CRP, CD8A, CCL2, AGT, IL10, HAVCR1,
IL17A, COL4A3, IFNA1, LCN2, CFH, TLR7, LRP2, ACTN4, FN1, TRPC6, TLR9, IL4, CD2AP, IL2, CD19, CFHR5, COL4A4, CFP, COL4A5, PODXL, FOXP3, B2M, CST3, THY1, IL18,
UMOD, IL1A, TLR4, INF2, CD40LG, CD80, CD40, WT1, CFHR1, CTLA4, ICAM1, NELL1, PTPRC, FCAR, FCGR2B, MYH9, ITGAM, PTH, FCGR3B, C4A, TRIM21, CXCL8, CD68, FCGR3A, OGA,
CD86, CFHR3, AMBP, VCAM1, GPT, CCL5, MTOR, INS, ITGAX, EPO, FCGR2A, CXCL10, MBL2, CD28, PXDN, PXDNL, CXCR5, C5AR1, COL18A1, TNFRSF13B, CD46, C1GALT1, AKT1, TNFSF12, STAT3,
CCN2, GAPDH, MYD88, ATP12A, ATP4A, CFB, CD274, TLR5, TNFRSF13C, SSB, MEST, IL13, NLRP3, NFKB1, CASP1, ACTB, TLR2, SDC1, C1S, IFNB1, SERPINE1, C4B, C1GALT1C1, STAT1, PDCD1,
HLA-DRB1, MYOM2, F3, SMPDL3B, AGTR1, CXCR3, CD44, EDN1, SMAD3, IL5, ADAMTS13, APOH, C1R, IRF5, ICOS, TLR3, SELL, CSF2, CD27, SPP1, IFNA2, HMOX1, DNASE1L3, PIK3CD, MASP2,
PLG, KL, LYN, CD55, TBX21, PIK3CG, SNRNP70, TRIAP1, CD69, CUBN, SLC5A2, CR2, IFNA17, PIK3CB, MMP9, CASP3, SYK, DNAJB9, EGF, PIK3CA, CCR2, HP, CD38, PLCE1, HLA-DQA1,
FABP1, FGF23, IFNAR1, CFI, STAT4, CXCL9, CXCL13, EXT1, TNFRSF25, JUN, BCL2, CD59, IFNA4, IRF7, IFNA5, IL22, IFNA6, CCL3, IFNA10, IFNA21, IFNA7, THBD, DGKE, SERPING1, IFNA13,
IFNA16, IFNA14, IFNA8, SELP, SMAD2, F2, RO60, VWF, PAX2, CD163, CFHR2, SELE, CXCL1, TNFRSF1A, AQP2, COQ8B, CD5, CCR6, TP53, CD276, CCRL2, CCR5, PCNA, PPARG, C3AR1,
HMGB1, CCR7, ITGB2, FCGR1A, TLR8, PTPRO, CSF3, SERPINA1, ELANE, CXCR4, PTGS2, NFKBIA, FASLG, MAPK3, CFHR4, MME, BCR, IFIH1, SEMA3B, FCER1G, HIF1A, DNASE1, ACE2, SRC, TNFRSF12A,
HLA-DQA2, MX1, IRAK1, MIF, HLA-A, NOS3, TRAF6, PDCD1LG2, CD22, CX3CR1, TNFAIP3, MYO1E, CSF1, MASP1, MB, TNFSF13, EXT2, CCL4, CR1, EMB, TFRC, APOE, C5, JAK2, CXCL12,
PECAM1, CTSG, CTNNB1, CX3CL1, COQ6, TNFRSF10A, SLAMF1, IL15, NCAM1, LTF, NFE2L2, CD34, TIMP1, IRF3, JAK1, PTPN22, CLCN5, C1QA, PRKD1, SIRT1, SMAD7, CYBB, LOC102723996, PADI4, CLU,
CDH1, PRF1, RHOA, H2BC21, KNG1, PIGR, COQ2, BTK, HLA-B, JCHAIN, IL9, RAG1, AIM2, POMC, MMP2, KIRREL1, BCL6, LMX1B, SOCS1, IL17F, TTR, CKM, ANXA5, APOM, PCDH7,
MYH14, PDSS2, CCL20, ADIPOQ, CKMT1B, CKMT2, CKB, CGAS, GZMB, PIGA, PDGFB, TNFSF4, HLA-DQB1, MRC1, IRF4, LOC102723407, IL2RA, VTN, NR3C2, NOX4, SERPINC1, ITGAL, IL33, GPT2, IL21R,
TJP1, GPX3, LEP, IFI44, BMP7, RC3H1, ENO1, FCGRT, TYK2, TNIP1, NPPB, CLEC4C, ICOSLG, RALGAPA1, CAMP, PRDM1, GPX2, AICDA, IL1R1, GPX7, GPX5, ST6GALNAC2, GPX6, SCARB2, XDH,
GPX8, FGF2, GATA3, IL7, LGALS3, TNFRSF4, IDO1, C1QB, EGFR, IL7R, CYCS, EDNRA, APOA1, ERVW-1, IGF1, LAMP2, HBEGF, CCR1, PTX3, BANK1, GC, DNAH8, CP, BAX, HORMAD2,
CXCL16, PIK3C3, IL1RN, PPIG, IFI44L, KEAP1, DPP4, LSM2, CXCL11, HGF, A2M, CD1D, IRF1, TG, THBS1, CXCL2, IFIT1, FAS, MAF, RAPGEF1, NPPA, TIMP2, AOC3, MMP3, CNTN1,
CNOT11, SERPINB7, AQP1, IL17RA, SCARB1, CASP8, ISG15, TLR1, TRPC5, TNFRSF17, ARHGAP24, SPN, TNFSF11, CD36, SLC12A1, CCL19, STAT5B, CD24, BLK, LCK, FOS, IL6R, TINAG, ARG1, PLAU,
FGF7, LDLR, NOS2, ZAP70, CXCR2, HAMP, ADAM17, AVP, CTSS, COL1A1, HPX, KDR, DCN, CYP3A4, FYN, SOCS3, CLCF1, SMARCAL1, FCN2, GSDMD, NID1, UNC93B1, IRAK4, NT5E, AGER,
PF4, PPARA, CSF1R, ORM1, PTEN, HSPG2, ATG5, FGF9, CD74, IRF8, GLA, IFNK, AIRE, CD72, STAT6, TNFRSF1B, RAG2, STAT5A, APOB, CDC42, ERV3-1, PDGFRB, ERVFRD-1, MYC, ITGAE,
FGF5, CTSL, CMIP, ORM2, MAVS, CD209, IL3, CD70, NCF1, FGF22, TRPC3, FGF20, SLC12A3, FGF16, PSMB8, FGF8, FGF4, LTA, IGFBP7, FGF6, CAMK4, FGF18, FGF10, FGF17, H3C12,
AGRN, PIK3C2A, TGFBR1, GAS6, LAG3, CCL21, FCN3, FGF3, MEFV, FCN1, TTC21B, DNTT, H3C13, H3-5, H3-4, CD52, TBK1, BECN1, S100A4, HAVCR2, ANXA2, CALM3, ENG, BGN, H3-3B,
H2AC20, H2AC18, MOG, CD1C, JAK3, HMGCR, CALML6, CALML5, MMP7, RELA, CALML4, CALML3, CD81, AXL, NOD2, DDN, IKBKB, AKR1B1, SLC15A4, SELPLG, SIGLEC1, SNAI1, APCS, ITGB1, GSK3B,
FAN1, FLT1, ILK, TPO, ACKR2, C1QC, DNASE2, EGR1, KIT, PLAT, CCND1, NFATC1, BCL2L1, TGM2, AHR, C5AR2, TGFBR2, ATP6AP2, NPHP1, CYP3A5, AHSG, IDO2, FBL, IFI16, CCL17,
MERTK, RIPK1, COL1A2, FTH1, ELN, MUC1, EIF2AK2, IL23R, NQO1, PPARGC1A, CREB1, COL4A1, SLC22A8, RSAD2, MAPK8, NR3C1, GCG, IFIT3, C2, VSIG4, CHUK, NCK1, IFI27, LOX, SLC22A6,
CXCL5, TGFB2, CCL11, FOXO1, EZR, CLDN1, SOD2, WAS, IL27RA, PTGDS, CD2, HSPA5, OCA2, CD9, IL21, DNMT1, CMA1, CASP9, OCRL, STAT2, EDNRB, ETS1, SIX2, PTPN11, ANXA1,
ENTPD1, BPI, MMP1, PLCG2, RORC, FAT1, NLRP1, SLC9A3, CLDN7, BCL2L11, CRB2, CD79A, CARD9, ESR1, IRF9, CD63, SCGB1A1, REL, IFNAR2, SMAD4, TGFB3, SAA1, HDAC9, TYRO3, ANGPTL4,
IMPDH2, KCNJ1, GLB1, TRAF3, DICER1, OAS1, LY6E, NLRC4, CAV1, PKD1, OPTN, PRSS2, TXN, CD93, SGK1, HSPA4, MIGA1, SERPINF2, TNFRSF11B, LPCAT3, CLEC7A, CD84, CISH, XBP1, COLEC11,
RETNLB, AZU1, IFNL1, MAFB, CDH5, ITGA2, ANLN, PGF, TNFRSF9, TRPC1, WDR73, TREX1, ABCA1, HLA-G, TNFRSF18, ESPN, EIF2AK3, ANGPT1, ITGA3, IL10RA, MMP12, PSMB9, ITGB3, EPHX2, SHROOM3,
ACTN1, LTBR, AGTR2, CCL7, CCK, SLAMF6, RIPK3, UBE2L3, TEK, CALR, MYBPH, CYP2C9, SNRPD1, ALCAM, ANGPT2, RPS6KB1, HPRT1, CD3E, IKZF1, CD247, TNS2, CAMLG, RELB, MSN, FOXD1,
NR4A1, PLAUR, CCR3, TSLP, MLKL, VAV1, FURIN, IL34, ST6GAL1, CXCR6, IKBKG, CCL22, VCL, SAA2, ADA, SERPINH1, ITGA8, RETN, CDH17, IL2RB, VASN, HSP90AA1, MMACHC, CD83, POSTN,
NRP1, MFGE8, S1PR1, CDK2, SPI1, STING1, PTPRU, NOTCH1, FUT4, NUP107, ATF3, PRL, DUSP1, NOX1, ADAM10, DPAGT1, IL11, SLC22A12, ARHGDIA, TIMD4, ITGA2B, PYCARD, HLA-DPB1, NCF2, LAMP1,
SAMHD1, NUP93, CDKN1A, ATG7, GLP1R, PDGFRA, LTB, PXK, C6, SLCO6A1, GOT2, SLC34A1, PRKCA, TLN1, SLC22A2, PDGFA, COL4A6, ARG2, KLRK1, HSP90AB1, TOR1A, CXCR1, FOXO3, SIRT3, EXOSC10,
KCNA3, TXNIP, IL4R, ANPEP, HSP90B1, KLK1, APLP1, TMC6, MBP, TNFSF10, IL12RB1, IFNGR1, CYP2C19, ITIH4, ADM, COL3A1, TYROBP, RAB4A, TLR6, ACP5, JAG1, C9, OCLN, ENPEP, MAPK1,
ICAM3, BATF, EP300, ULK1, GP1BA, LPL, GTPBP1, B3GAT1, EPAS1, IL3RA, SIGIRR, CYP1A1, BRAF, CCL3L1, CA2, PLA2G2A, AFM, PRKACG, ERN1, CD6, MMP13, MMP8, IL17RE, COQ9, MTMR3,
PRKACA, IL23A, PPBP, PDSS1, CYP1A2, ACKR4, PROM1, S100A12, CDH3, GALNT2, PRKACB, INSR, CTSB, LGALS9, IL12RB2, PROCR, TIGIT, PDPN, P2RX7, CLCNKB, DROSHA, CREM, IL17C, EPRS1, TMPRSS2,
NES, H2BC15, HLA-C, SEMA3A, BTLA, GPX4, CD47, H1-0, BSG, CFD, MAP3K7, IL16, USP18, PF4V1, FCAMR, CYBA, LPA, FADD, TGFBR3, IL18BP, MUSK, SERPINB1, BGLAP, DHX58, ITGA4,
PAX5, IFITM1, LY9, SH2D1A, F2R, CASR, TBL1X, IFNL3, ALOX5, C1QBP, CDKN1B, BACH2, WDR11, DNAJA2, PRKCD, FCRL4, SERPINF1, PHRF1, WNT4, IL1R2, IKBKE, EOMES, HSPB3, PDGFD, DUOX1,
OAS2, PKHD1, PTGS1, CD79B, TRPC4, SIRPA, PAX8, MAPK14, CTSD, FGF13, TANK, CDKN2A, ERBB2, SLC2A9, IGBP1, TGFA, RNASE3, HSPD1, OSM, TNFRSF8, PXN, TIMP3, TRAF5, CCL8, CCR9,
HLA-DPA1, RDX, TREM1, CFL1, FAM167A, GSN, LRP1, PKD2, KLRG1, RHBDF2, DDR1, AP2M1, MGP, CEBPB, CCR10, CD151, DNM1L, TFPI, KLF4, IL2RG, INPP5D, NFATC2, UCHL1, TIRAP, LY96,
HCK, COL17A1, CTRL, APP, IFNE, SUCO, CD48, ACTA1, LAIR1, LGALS3BP, F10, LY75, TRAF1, LECT2, NELFCD, AMN, TNFRSF10B, LY75-CD302, DKK1, NFKB2, FLNA, SPHK1, FPR2, ATF6, GZMA,
DUOX2, APOL2, SLC2A1, FCRL3, HMOX2, RBP4, GRB2, TNFSF8, CLDN16, HLA-DRA, PON1, IFNL2, MAP2K1, POTEF, NOTCH2, KLKB1, SLAMF7, COL4A2, DSG1, ALK, KLF13, VIM, SMPD1, MTM1, KANK2,
PLA2G10, ABL1, TNFRSF14, KLRD1, FKBP1A, ABCB1, LEPR, ELMO1, NPHP4, HPSE, CTNS, ANXA8, GNLY, SLC2A4, SPARC, MAP1LC3B, GDF15, ITGAV, FGA, FLT3LG, GSR, CTRB1, PRKCB, TRPV5, CCL1,
LRBA, APOA4, NLRP12, IL17RC, CCR8, EGR2, LAMA5, PPARD, AVPR2, IRAK3, BST2, CTRB2, TAB3, AIF1, STIM1, CLEC4E, HDAC6, NPNT, KLRB1, GZMK, ALPI, NCR1, CCL18, ASGR1, S100A9,
DSG3, TSG101, RASGRP1, CYP2B6, MMEL1, LRG1, CDH2, MAGI2, APOC3, TRADD, SCIN, TNNI3, CD1B, SLC5A1, G6PD, CCNL2, CEACAM8, PLSCR1, PARP1, CYP27B1, IL6ST, ITGA1, NOS1, FRMD3, MMUT,
NTNG1, NR1I2, NGF, TPMT, F7, KITLG, RUNX2, IL26, IL19, ACKR1, KIRREL2, LGALS9B, OASL, TNFSF15, LGALS9C, SQSTM1, SMAD9, TPH1, PLCG1, NTRK1, FGF1, HLA-E, SREBF1, H6PD, TRPM6,
GUSB, TAB2, TBC1D8B, TMSB4X, VEGFC, SLC3A1, ADAR, SLC7A9, CD1A, PCSK9, MMP14, AREG, MTHFR, NFAT5, PTPN6, HNF1B, THPO, FGR, LCP2, BLNK, BLVRA, PINK1, SDC4, ARRB2, CADM1,
GSTM1, EPGN, RARRES2, TLN2, BMP2, NAMPT, IGLL5, HARS2, NOD1, SEMA4D, NFASC, PDGFC, SLC22A11, ITK, MC1R, ZEB1, OLR1, IL37, GPR183, PTK2B, LIF, GREM1, CMKLR1, GP6, EZH2,
ZEB2, RNASEH2A, MAN2A1, BDNF, BCL10, H4C6, EGLN2, AFP, TAGLN, H2BC5, HERC5, RNLS, KCNK5, DUSP5, KAT2B, VASP, KLF2, AGO2, CDH16, ICAM2, SOST, MAP3K5, SAA4, RNASEH2C, NTNG2,
TNIP2, EMP2, CEACAM5, IFNW1, DUSP22, MET, KANK1, LYZ, GCLC, GJA1, IKZF2, IL18R1, NOTCH3, TRIM8, MCL1, B4GALT1, IL32, DDAH1, TNFAIP6, CD1E, CFLAR, TOR1B, RNASEH2B, CCL27, MT1E,
XPR1, EGLN1, SAA2-SAA4, ESR2, IFNGR2, WNT1, SLC4A1, SST, TRIM27, MAPK11, RAC2, FLT3, KLF15, OAS3, IKZF3, BMP4, CLCN1, NPHP3, FGB, PRSS1, LMNA, PPP2CA, RBMS1, TNFRSF21, TUG1,
TLR10, DDX60, ADA2, HDAC1, CNDP1, SERPINA3, RUNX1, H4C7, VSIR, INSM2, COQ8A, EPOR, MALT1, CRLF1, RARA, CANX, ARRB1, GDNF, CYP11B2, NKRF, VCAN, ROCK1, ACAN, TSHR, ABCC4,
MAP1A, GSTA1, PKM, SCARF1, RBMS2, MS4A1, S1PR5, PTK2, CXCL3, ISG20, HPGDS, APRT, MMP10, CD33, NR1H4, TFAM, CYP2E1, LMNB1, SDHC, CFL2, MADCAM1, S100A8, ROBO2, HNF4A, IRS1,
TGFBI, TAC1, PTGER4, MCAM, STAP2, IL38, CYP24A1, APAF1, RBPJ, PLEK, ADORA2A, PLA2G4A, LUM, CASP10, CCNA2, IL33R, HRH2, LCAT, ALPL, CCNA1, DEFA1, KLK3, HTRA1, IL36R, MAPK12,
MAPK13, TNFSF9, RTN4IP1, S1PR2, DEFA4, CD226, FCRLA, RPTOR, IFI6, IL10RB, CD244, NLRC5, FCRL5, DEFA1B, DHODH, PFN1, CDK4, DDIT3, SP1, SOX9, MYB, SOD1, ABCG1, PLEK2, HAS2,
BCHE, SALL1, MFN2, AGBL3, EYA1, SPHK2, CXCL6, TUB, CIITA, XCL1, LEF1, CCN1, XIAP, AZGP1, ALPG, IL25, YBX1, IL22RA1, CBL, CFTR, SWAP70, IL36RN, SMAD6, MGAM, CYP2D6,
VTCN1, GFAP, APOA2, CNTNAP1, EPSTI1, GADD45A, S1PR3, NUP205, NUP133, EXO1, HSPB1, PHYH, DOCK8, NEK7, IL1RAP, BIRC5, DNAL1, HSPA8, GSDMA, CDR2, XPO5, TAGLN3, ACTN2, ATM, IL36A,
GCLM, PANX1, IFI35, SIRT6, UTS2, ALPP, NR0B2, IGF1R, FCER2, PRSS3, TREML4, VAV3, PDCD4, BMP1, TNFRSF6B, COPA, IL24, KLRC1, CSK, LAT, TUBB, MIOX, MAPK7, PREP, DES,
ACTA2, ENTPD2, FGFR1, DACH1, SGPL1, HBB, NFE2, ACCS, CD177, NKG7, COQ4, PRKG1, ATG16L1, TF, TRAT1, ATG12, CDK1, SLC47A1, AFDN, ABCC2, UCP2, GBP1, ABCG2, SLC7A7, RNASE2,
CUL3, RABIF, TSC2, AKT2, DKK3, GP2, CCL25, MPL, CENPB, SERPINA7, TRAF3IP2, HSPA1B, CCL26, INVS, NOTCH4, NLRP6, CD3D, GLS2, RICTOR, KRAS, HDAC2, PFN3, IFITM3, PPIA, SCNN1G,
LTB4R, SLC26A5, DNMT3A, DST, PSMB10, SNAI2, DPEP1, ELAVL1, PFN4, DEFA3, ITGB4, FABP4, SHC1, CDK5, NUP85, EGLN3, IL15RA, NUP160, DDAH2, CHI3L1, AGXT, TNFSF14, CCN3, DAG1, P2RX4,
ATP6V1B1, IRAK2, GREM2, MDM2, CYLD, FIP1L1, FMOD, IGFBP2, ST3GAL1, HERC3, HIPK2, FGL2, TAGLN2, SLC2A2, HARS1, JUND, SNRPB, DGCR8, PTPN2, TNIP3, S100B, PTPN1, ERBB4, E2F1, HRAS,
WNK4, SLC22A7, SNRPA, OSGEP, SPTAN1, FPR1, RASAL1, AFF2, SCNN1B, SLC35A2, IL31, MECP2, CALB1, FOSB, SI, TFEB, FBN1, KAT2A, PADI2, RUNX3, CTSC, MSR1, DNASE1L1, DIABLO, CD7,
CREBBP, CORO1A, PPP3R1, G3BP1, HSPB2, GALNT18, FFAR2, NFKBIZ, TRIM33, ANXA3, FLNB, TCF7, RPS6, CD58, TNXB, SIAE, KIRREL3, ESM1, SRF, WASL, LRP5, SP7, RAC1, STOM, NOX5,
UGT2B7, JMJD6, STC1, PROS1, RAB5A, IRGM, CD5L, KCNRG, H2BC9, IL17B, PSIP1, GYPA, NDST1, SOX2, ACR, BDKRB2, IGFBP3, SP100, LILRB2, IL17RB, ANXA11, DHFR, MZB1, PSTPIP1, CEBPD,
CRK, PGM1, CTTN, ALOX15, MVK, PRKDC, CD200, TFF3, RASA1, TWIST1, NCR2, DNAJB11, TERT, LAPTM5, GSTP1, EIF2S1, SNRPN, ITGB7, HDAC3, CCL24, XCR1, CLIP4, CBS, C4BPA, TSC22D3,
HLA-DRB5, RHO, MPPE1, AFG1L, KRT18, GANAB, UGT1A7, F8, IGF2, SLIT3, TCF4, RC3H2, ID3, LHX1, CLDN19, PLA2G1B, MYL9, VDAC1, RUBCN, IL17D, KLF6, SLC26A4, BNIP3, FCER1A, ACTN3,
HLA-DMA, UGT1A8, ACHE, HSD11B2, HCLS1, BDKRB1, UGT1A6, IFIT2, LRPAP1, PTGDR2, THBS2, ROCK2, KANK4, TAB1, PELI1, ZC3H12A, XKR6, MAP1S, EGR3, TRIM22, SLC22A9, LYVE1, EHD3, LILRA4, LIPC,
SHH, RASGRP3, GAST, YY1, TP53RK, NFKBIB, PTHLH, IGFBP1, PARP9, H2BC17, ADIPOR1, PDE5A, GAD2, PDE3B, GADD45G, EDN3, TCF3, CDKN1C, BIRC2, CARD11, NCK2, NEU1, MDK, LAMB2, MNDA,
H2BC3, CCL13, MC5R, ACOX1, UBD, DHFR2, GADD45B, UGT1A4, AQP5, S100A10, SMAD5, KCNN3, FXYD2, H2BC11, ZNF543, DNMT3B, LILRB1, BSND, NCR3, PIK3R1, UGT1A1, CEACAM1, ACKR3, CEP290, P2RY2,
NUDT10, CPB2, ARNT, NEDD4L, DEF6, FBLN1, H2BC14, STK11, MX2, DUSP12, SLC22A17, SH2B3, C8G, WTIP, SLPI, PCSK6, CLEC9A, SPINK1, ID2, H2BC4, SRSF1, AR, ORAI1, UGT1A10, DCLK3,
MAN2A2, AGBL2, OAT, ARMS2, PDE4A, RXRA, MAP2K3, FMNL1, CD82, CPT2, PMEL, EIF4EBP1, COMP, WDFY4, H2BW1, IGLL1, H2BC12, H2BW2, SKIL, H2BC1, ITGB6, NRAS, PVR, NCF4, TXLNA,
H2BC13, FLT4, H2BC18, IFNLR1, KRT7, TREM2, HNF1A, CPT1A, ACSL4, IL27, UGT2B17, SLX1A, ST8SIA2, TBP, SPIB, YIPF3, SOSTDC1, CLDN2, PPIF, MGAT5, TRAF2, SLCO1B1, FSCN1, MS4A2, AMH,
FGG, CARD8, WNT5A, SMCP, NEK8, APOC2, SHPK, EPCAM, VNN1, CD3G, EIF5B, TCHP, PLD4, ASZ1, SEC61A1, PPIB, HSFY2, FGF21, ZMPSTE24, SULT1A3, CES5A, ADRB2, KDM6A, FOSL2, CDKN3,
SLCO4C1, ALDH7A1, CDK6, P3H4, SNCA, COQ7, RET, COL6A3, MMAA, F11R, CD53, IQGAP1, ARSL, PRCP, DEFB4A, CSF3R, PLVAP, CTSK, NFKBID, BTNL2, FLNC, SULT1A4, NID2, PGM3, ITPR3,
FANCD2, KRT8, TRPV6, MMADHC, CD180, SREBF2, VGLL3, MRPS7, CLEC16A, CYP2C8, ATP7A, EPX, PTS, VHL, BIRC3, WNT9B, TOP1, CEL, P2RX1, EEA1, KIR3DL1, CENPV, ADAMTS1, GGT1, P4HB,
ADGRB1, PCSK5, CTF1, ESAM, F9, CASP5, HCAR2, TCF21, AGBL4, ADIPOR2, UGT1A9, API5, SRY, MYH10, TYR, LGI1, TALDO1, ART1, SERPINA5, LMNB2, MPV17, CCNB1, SLC13A3, CLIC5, DFFB,
LIMS1, NAIP, PLA1A, AQP3, KCNMA1, ENPP1, SOCS4, ATP6V0A4, PRDX1, CLEC6A, HOGA1, APOL6, DNAJB1, TET2, SERPINB2, GHRL, MAP1B, C8A, LOXL2, FOLR2, HDAC4, CYP4B1, TMEM11, ENO2, GRN,
OGG1, BCL3, TYRP1, STUB1, PCSK1, APLN, SECISBP2L, STAB1, MSTN, CHIT1, SLC47A2, MYO9A, LILRB4, CASP4, CLDN14, PRKN, PI3, NEIL1, TNNT2, NUCB1, UGT2B4, CLEC1B, NGFR, CSNK2A2, CCL15,
IGFBP5, SUCLG2, CNTF, CHIA, TENT5B, CMPK2, RAD51, KLF10, ST6GALNAC1, POU2AF1, RAB11A, DLL1, TICAM1, CXCL14, MAP3K14, POU5F1, BPIFA2, NFATC3, RBP3, PTGER3, PGK1, G6PC3, EFNB2, NAGA, VANGL2,
CLDN5, BATF3, HIF3A, GNAQ, SFTPD, SLC17A1, LAMC1, ITPR1, DIAPH3, CCL23, EBF1, SMURF2, KDM6B, FOXO4, HOXD13, PLEKHA1, SLC17A3, RPS6KB2, VEGFB, TRPV1, COX4I1
